# glucagon receptor binding

Organism: Sus scrofa
Source: Gene Ontology annotations
Aspect: molecular function
Evidence codes: IBA biological aspect of ancestor

Binding to a glucagon receptor.

Genes annotated directly (2):
- GCG (glucagon): enables, IBA
- GIP (gastric inhibitory polypeptide): enables, IBA

Identifier: GO:0031769
Parent terms: is a G protein-coupled receptor binding
